# progressive external ophthalmoplegia with mitochondrial DNA deletions, autosomal recessive 5

Organism: Homo sapiens
Source: GenCC gene-disease validity submissions

Genes (1):
- TOP3A (DNA topoisomerase III alpha): strong (autosomal recessive, Labcorp Genetics (formerly Invitae)) PMID:29290614 PMID:34732400; limited (autosomal recessive, PanelApp Australia) PMID:29290614 PMID:30057030

Identifier: MONDO:0020845
